Organism: Homo sapiens
Source: DisGeNET, all sources
Class: Disease or Syndrome

Score 0.3 or more (32):
- ACTA2 (actin alpha 2, smooth muscle)
- ALB (albumin)
- CD68 (CD68 molecule)
- COL1A1 (collagen type I alpha 1 chain)
- COL3A1 (collagen type III alpha 1 chain)
- MAPK14 (mitogen-activated protein kinase 14)
- CCN2 (cellular communication network factor 2)
- FOS (Fos proto-oncogene, AP-1 transcription factor subunit)
- HMGB1 (high mobility group box 1)
- IL1B (interleukin 1 beta)
- IL6 (interleukin 6)
- JUN (Jun proto-oncogene, AP-1 transcription factor subunit)
- MMP2 (matrix metallopeptidase 2)
- MMP9 (matrix metallopeptidase 9)
- MPO (myeloperoxidase)
- MYD88 (MYD88 innate immune signal transduction adaptor)
- NFE2L2 (NFE2 like bZIP transcription factor 2)
- NOS2 (nitric oxide synthase 2)
- NOS3 (nitric oxide synthase 3)
- MAPK1 (mitogen-activated protein kinase 1)
- MAPK3 (mitogen-activated protein kinase 3)
- MAPK8 (mitogen-activated protein kinase 8)
- MAPK9 (mitogen-activated protein kinase 9)
- RELA (RELA proto-oncogene, NF-kB subunit)
- MAP3K7 (mitogen-activated protein kinase kinase kinase 7)
- TGFB1 (transforming growth factor beta 1)
- TIMP1 (TIMP metallopeptidase inhibitor 1)
- TIMP2 (TIMP metallopeptidase inhibitor 2)
- TLR4 (toll like receptor 4)
- TNF (tumor necrosis factor)
- KEAP1 (kelch like ECH associated protein 1)
- CYGB (cytoglobin)

Score 0.1 to 0.3 (30):
- CRH (corticotropin releasing hormone)
- CYP7A1 (cytochrome P450 family 7 subfamily A member 1)
- CYP8B1 (cytochrome P450 family 8 subfamily B member 1)
- CYP27A1 (cytochrome P450 family 27 subfamily A member 1)
- GJB1 (gap junction protein beta 1)
- GJB2 (gap junction protein beta 2)
- HMGCS2 (3-hydroxy-3-methylglutaryl-CoA synthase 2)
- LGALS1 (galectin 1)
- PDGFRB (platelet derived growth factor receptor beta)
- PTN (pleiotrophin)
- SLC22A1 (solute carrier family 22 member 1)
- SLC22A2 (solute carrier family 22 member 2)
- HNF1A (HNF1 homeobox A)
- NR1H4 (nuclear receptor subfamily 1 group H member 4)
- ABCC4 (ATP binding cassette subfamily C member 4 (PEL blood group))
- HAMP (hepcidin antimicrobial peptide)
- SETD7 (SET domain containing 7, histone lysine methyltransferase)
- CDKN1A (cyclin dependent kinase inhibitor 1A)
- BRCA1 (BRCA1 DNA repair associated)
- BRCA2 (BRCA2 DNA repair associated)
- CDKN1B (cyclin dependent kinase inhibitor 1B)
- CDKN2A (cyclin dependent kinase inhibitor 2A)
- CDKN2B (cyclin dependent kinase inhibitor 2B)
- CDKN2C (cyclin dependent kinase inhibitor 2C)
- KRAS (KRas proto-oncogene, GTPase)
- SMAD4 (SMAD family member 4)
- MEN1 (menin 1)
- TP53 (tumor protein p53)
- PALLD (palladin, cytoskeletal associated protein)
- PALB2 (partner and localizer of BRCA2)

Score below 0.1, mostly text-mined (25):
- MUC6 (mucin 6, oligomeric mucus/gel-forming (gene/pseudogene))
- ALPP (alkaline phosphatase, placental)
- ATHS (atherosclerosis susceptibility (lipoprotein associated))
- ABCC2 (ATP binding cassette subfamily C member 2)
- CX3CR1 (C-X3-C motif chemokine receptor 1)
- DEFB1 (defensin beta 1)
- DEFB4A (defensin beta 4A)
- OPN1MW (opsin 1, medium wave sensitive)
- MUC2 (mucin 2, oligomeric mucus/gel-forming)
- MUC5AC (mucin 5AC, oligomeric mucus/gel-forming)
- SLPI (secretory leukocyte peptidase inhibitor)
- TFAM (transcription factor A, mitochondrial)
- ABCC3 (ATP binding cassette subfamily C member 3)
- CCL27 (C-C motif chemokine ligand 27)
- ATRNL1 (attractin like 1)
- PDLIM3 (PDZ and LIM domain 3)
- NAT10 (N-acetyltransferase 10)
- SLC12A9 (solute carrier family 12 member 9)
- KLHL1 (kelch like family member 1)
- ASRGL1 (asparaginase and isoaspartyl peptidase 1)
- MUC5B (mucin 5B, oligomeric mucus/gel-forming)
- OPN1MW2 (opsin 1, medium wave sensitive 2)
- SYCE1L (synaptonemal complex central element protein 1 like)
- DEFB4B (defensin beta 4B)
- OPN1MW3 (opsin 1, medium wave sensitive 3)

Disease: Cholestasis, Extrahepatic
UMLS: C0005398
